Organism: Homo sapiens
Source: Enrichr library GeDiPNet 2023
Set type: genes associated with a disease
Resource: http://gedipnet.bicnirrh.res.in/

Genes (14):
SLC6A4 SGCE GABRB3 SCN1A CHD2 CBS XK MAPK10 DNM1 DRD2 TOR1A KCTD17 CUX2 SPG21

Set: Personality Disorders
